# inflammatory bowel disease 12

Organism: Xenopus tropicalis
Source: Alliance of Genome Resources disease annotations
Evidence codes: IEA electronic annotation

An inflammatory bowel disease that has material basis in variation in the chromosome region 3p21.3.

Associated genes (1):
- gnai2 (guanine nucleotide binding protein (G protein), alpha inhibiting activity polypeptide 2): implicated via orthology, IEA based on Gnai2 (Mmu)

Identifier: DOID:0110887
Synonyms: IBD12
Parent terms: is a monogenic disease; is a inflammatory bowel disease
